mating
Candidozyma auris, Gene Ontology annotations

The pairwise union of individuals for the purpose of sexual reproduction, ultimately resulting in the formation of zygotes.

Identifier: GO:0007618
Parent terms: is a multi-organism reproductive process; part of sexual reproduction
Aspect: biological process
Evidence codes: IEA electronic annotation

Genes annotated directly (1):
- B9J08_000722: acts upstream of or within, IEA
